Organism: Homo sapiens
Source: Enrichr
Each entry lists subunits of a protein complex or assembly.

## CTF18-cohesion-RFC-POLH complex (human)
Genes: RFC4, CHTF8, RFC5, RFC2, RFC3, DSCC1, CHTF18, POLH

## CTFC-TAF1 complex (human)
Genes: CTCF, LOC646817

## CTGF/Hcs24-actin complex (human)
Genes: CCN2, ACTB, ACTG1

## CTLH complex (human)
Genes: MKLN1, RMND5A, ARMC8, MAEA, RANBP9

## Calreticulin oligomer complex (human)
Genes: CALR

## Casein kinase II (beta-dimer, alpha'-dimer) (human)
Genes: CSNK2A2, CSNK2B

## Casein kinase II (beta-dimer, alpha-dimer) (human)
Genes: CSNK2B, CSNK2A3

## Casein kinase II complex (human)
Genes: CSNK2A2, CSNK2B, CSNK2A3

## Casein kinase II-HMG1 complex (human)
Genes: CSNK2A2, CSNK2B, CSNK2A3, HMGB1P10

## Catenin (alpha) - catenin (beta) complex (human)
Genes: CTNNB1, CTNNA1

## Catulin (alpha) - catenin (beta) complex (human)
Genes: CTNNB1, CTNNAL1

## Cbl-SLP-76-Grb2 complex, Fc receptor gamma-R1 stimulated (human)
Genes: LCP2, GRB2, CBL

## Cell cycle kinase complex CDC2 (human)
Genes: PCNA, CCNB2, CCNB1, CCND1, CDKN1A, CDK1

## Cell cycle kinase complex CDK2 (human)
Genes: PCNA, CCND1, CDKN1A, CDK2

## Cell cycle kinase complex CDK4 (human)
Genes: PCNA, CCND1, CDKN1A, CDK4

## Cell cycle kinase complex CDK5 (human)
Genes: PCNA, CCND3, CCND1, CDK5, CDKN1A

## Cell division cycle complex (CDC27, CDC16, ANAPC7) (human)
Genes: CDC27, CDC16, ANAPC7

## Cell-cell junction complex (ARHGAP10-CTNNA1) (human)
Genes: ARHGAP10, CTNNA1

## Cell-cell junction complex (CDH1-CTNNB1) (human)
Genes: CDH1, CTNNB1

## Channel complex TRPM6-TRPM7 (human)
Genes: TRPM6, TRPM7

## Chromatin assembly complex (CAF-1 complex) (human)
Genes: CHAF1A, CHAF1B, RBBP4

## Chromatin remodeling complex (TACC2, TACC3, PCAF) (human)
Genes: KAT2B, TACC2, TACC3

## Chromosomal passenger complex CPC (INCENP, BIRC5, AURKB) (human)
Genes: INCENP, BIRC5, AURKB

## Chromosomal passenger complex CPC (INCENP, CDCA8, BIRC5, AURKB) (human)
Genes: INCENP, BIRC5, CDCA8, AURKB

## Class C VPS/HOPS complex (human)
Genes: VPS11, RAB5A, VPS16, VPS18, EEA1, VPS39

## Class C Vps complex (VPS11, VPS18, STX7) (human)
Genes: STX7, VPS11, VPS18

## Class C Vps complex (VPS11, VPS18, VPS16) (human)
Genes: VPS11, VPS16, VPS18

## Cleavage and polyadenylation factor (CPSF) (human)
Genes: CPSF2, FIP1L1, CPSF1, CPSF4, CPSF3

## Cleavage stimulation factor (human)
Genes: CSTF3, CSTF2, CSTF1

## ClpP complex, heptameric (human)
Genes: CLPP

## ClpX complex, hexameric (human)
Genes: CLPX

## ClpXP complex (human)
Genes: CLPP, CLPX

## CoREST-HDAC complex (human)
Genes: KDM1A, HDAC1, HDAC2, PHF21A, ZNF217, HMG20B, RCOR1

## CoREST-HDAC2 complex (human)
Genes: HDAC2, RCOR1

## Cofilin-actin-CAP1 complex (human)
Genes: ACTB, CAP1, CFL1

## Cohesin-SA1 complex (human)
Genes: STAG1, RAD21, SMC1A, SMC3

## Cohesin-SA2 complex (human)
Genes: RAD21, STAG2, SMC1A, SMC3

## Complexin complex (STX3, CPLX1, CPLX3) (human)
Genes: CPLX1, CPLX3, STX3

## Condensin I complex (human)
Genes: NCAPG, NCAPD2, NCAPH, SMC4, SMC2

## Condensin I-PARP-1-XRCC1 complex (human)
Genes: PARP1, XRCC1, NCAPG, NCAPD2, NCAPH, SMC4, SMC2


Collection: CORUM
